Gene list: regulation of immune effector process
Species: Homo sapiens
Database: Harmonizome dataset GO Biological Process Annotations 2015
Description: Any process that modulates the frequency, rate, or extent of an immune effector process. (Gene Ontology, GO_0002697)
Link: http://amigo.geneontology.org/amigo/term/GO:0002697
Set type: biological process

Genes (273):
A2M, ABR, ADORA2B, ADORA3, AIM2, ANGPT1, ANKRD17, AP1B1, AP1G1, AP1M1, AP1M2, AP1S1, AP1S2, AP1S3, AP2A1, AP2A2, AP2B1, AP2M1, AP2S1, APLF, APOA1, APOA2, APOBEC3F, APOBEC3G, ARF1,
ARRB2, ATG5, ATP6V1H, AZGP1, B2M, BCL10, BCL6, BCR, BIRC2, BIRC3, BST2, BTK, C1QBP, C2, C3, C4BPA, C4BPB, C5, C6, C7, C8A, C8B, C8G, C9, CADM1,
CCL19, CCL2, CCR2, CD226, CD247, CD28, CD300A, CD36, CD37, CD4, CD40, CD40LG, CD46, CD55, CD59, CD74, CD80, CD86, CD8B, CFB, CFH, CFI, CFP, CGAS, CLC,
CLCF1, CR1, CRHR1, CRTAM, DDX60, DHX58, DOCK2, DUSP10, EIF2AK2, ELMO1, ELMOD2, EXOSC3, F2RL1, FADD, FCER1A, FCER1G, FCER2, FER, FERRY3, FES, FFAR2, FFAR3, FGR, FOXF1, FOXJ1,
FOXP3, FYN, FZD5, GAB2, GPRC5B, HCK, HERC5, HFE, HLA-DMB, HLA-E, HLA-F, HLA-G, HLX, HMOX1, HPX, HSPD1, HTRA1, ICAM1, IFIT1, IFNA2, IFNB1, IFNG, IFNL1, IFNLR1, IFT54,
IL10, IL12A, IL12B, IL12RB1, IL13, IL13RA1, IL15, IL1B, IL2, IL20RB, IL21, IL23A, IL23R, IL27, IL27RA, IL2RA, IL33, IL4, IL4R, IL5, IL6, IL7R, INS, IRAK3, IRF3,
IRF4, ITCH, JAK3, LAG3, LAMP1, LBP, LCK, LGALS3, LILRB1, LTA, LYN, MALT1, MAP3K7, MAVS, MICA, MICB, MIF, MR1, MS4A2, MUL1, MYB, MZB1, NCR1, NCR3, NDFIP1,
NECTIN2, NLRX1, NOD2, NOS2, NSD2, P2RX7, PACS1, PAK2, PAXIP1, PCBP2, PDPK1, PGLYRP1, PGLYRP2, PGLYRP3, PGLYRP4, PIK3R6, PM20D1, PPM1B, PPP3CB, PRKCZ, PROS1, PTPN6, PTPRC, PVR, PYCARD,
RABGEF1, RAC1, RARA, RBP4, RC3H1, RIGI, RIPK2, RIPK3, RNF216, RPS19, RSAD2, SASH3, SEMA7A, SERPINB4, SERPINB9, SERPING1, SH2D1A, SH2D1B, SIN3A, SMURF1, SNX4, SNX6, SOCS5, SPON2, STAT5A,
STAT5B, STAT6, STING1, STX4, STX7, STXBP2, SUPT6H, SUSD4, SYK, TARBP2, TBX21, TEK, TGFB1, TGFB2, TGFB3, THOC1, TLR2, TLR4, TNF, TNFAIP3, TNFRSF14, TNFRSF4, TNFSF13, TNFSF4, TRAF2,
TRAF3, TRAF3IP2, TRAF6, TRIL, TRIM15, TRIM38, TRPM4, TSPAN32, TSPAN6, UNC13D, USP17L2, VAMP2, VAMP3, VAMP7, VAMP8, VSIR, VTN, WAS, WNT5A, XBP1, XCL1, ZBTB1, ZP3
